# Cry1 (cryptochrome circadian regulator 1)

Organism: Mus musculus
Source: ChIP-Atlas target genes
Method: ChIP-seq peaks within 1 kb of the transcription start site, averaged over public experiments; at most 1,000 genes are listed

Genes ranked by mean peak score (349):
Cry1, Asmt, Per2, Rorc, Oasl1, Ccne2, Usp2, Tbcel, Cry2, Jade1, Pcbp1, Wdr38, Hlf, Wee1, Tef, Lamtor4, Eif1ad, Banf1, Marchf8, Adh5, Crebrf, Dbp, Igsf23, Ciart, Naaa,
Gm51573, Rmnd1, Dcph1, Zfp292, Mfsd1, Nucleolin, Ankrd12, Coq8a, Ldha, Mknk1, Rab3gap2, Spata31e2, Krtap8-1, Ddx50, Dux, Mllt1, Mex3d, Aebp2, Sfi1, Egln2, Sertad1, Gnpnat1, Rpia, Usp28, Pus7,
Kmt2c, Lrp1, Tomm20, Abcf1, Phospho1, Slc27a2, Mthfd1l, Abhd11, Per3, Eif4g1, Dhps, Ankrd28, Senp5, Txnip, A430005L14Rik, Pdk1, Ntsr2, Snx8, Phf20, Gmfb, Taf1c, Cyth1, Trim37, Mgll, Bhlhe40,
Sspn, Vmn2r4, Usp36, Tspan4, Hnrnpf, Arrdc1, Pip4p1, Bod1, Cndp2, Aph1b, Meiosin, Mtrr, Fastkd3, Nfe2l2, Krtap7-1, Ptprs, Cited2, Acsl1, Cc2d1b, Frmd6, Rnaseh2b, Nrtn, Afg2a, Nudt6, Trappc10,
Pgm2l1, Phf1, Insig1, Rps29, Crisp2, Mapk8, Pfkl, Slc20a1, Glrx3, Pfkfb3, Rragc, Gm21190, Fkbp4, Xpo7, Calm1, Mob3c, Erdr1x, Txnl4a, Naa12, Rrp12, E030018B13Rik, Hacl2, Dbi, 3110009E18Rik, Shmt1,
Srm, Ddhd2, Hebp1, Lrrc58, Maco1, Mydgf, Zzz3, Lima1, Inmt, Ruvbl2, Gys1, Aph1c, Klf9, Dnajc16, Gpr155, 2610042L04Rik, Cetn3, Sumo3, Rps6ka4, Rbm4b, Tet3, Pcsk9, Npm1, Tmem267, Bnip3,
Ccno, Usp4, Top1, Hoga1, Hsf4, Krtap6-3, Eif5a2, Cnnm2, Rmnd5a, Qki, Pou2f1, Eef2k, Xpot, Atf7, Vps33a, Ccnh, Golga5, Polr3b, Cep85, Esrra, Cct8, Pard6b, Chlsn, Pigw, Myo19,
Trpm7, Vps13a, Fnip1, Sox12, Mfap3l, Plec, Gm2237, Gfod1, Slc7a5, Atf6b, Rab18, Mfap2, Ifnz, Foxo3, Hes1, Mars2, Zkscan6, Serf2, Rps6ka5, Pxmp2, Pole, Bsg, Clcn4, Rbfox2, Usp20,
Dctpp1, BC005624, Spring1, Rnft2, Fam20b, Mapk6, Ruvbl1, Ddx39a, Pcgf5, Wdr43, St6galnac1, Klc3, Mettl13, Utp11, Hsf1, Bop1, Tmem175, Gak, Mbd3, Krt71, Gm3667, Lamp1, Ilf3, Xndc1, Rnf121,
Bhlhe41, Mrpl36, Krtap15-1, Aldoc, Eif4a1, Ddx41, Sertad2, Gtf3c4, Ddx31, Uox, Ccdc85b, Odad4, Rps9, Tbl2, Nfix, Zc3h8, Urad, E2f5, Prkaca, Slc16a1, Lcorl, Rnf43, Mat2b, U2surp, Kdm4b,
Akap8, Actr3, Mtrex, Dhx29, C1qbp, Phf7, Bap1, Zcwpw1, Wdr4, Slc10a3, Mepce, Gm7347, Gm44504, Ino80, Dffb, Derl3, Spout1, Slc38a7, Gas1, Dvl2, Atf4, Slc38a9, Fam241a, Mrps9, Ipo7,
Ntpcr, Stag1, Rpp38, Gm9758, Ehd1, Ttc7, Tle1, Slc60a2b, Krtap16-3, Angptl4, Ap3d1, Nr1d1, Ngef, Neu2, Gm13285, Gm13275, Gga2, Bbln, Alkbh5, Akt2, Zfp526, Ppp1r3e, Ddx59, Casc3, Sesn1,
Gamt, Ercc6, Cep57l1, Rrs1, Laptm4a, Ppib, Lims1, Slc17a3, Ppp1r15b, Ppia, Bcl2l11, Ube2f, Slc29a2, Dnpep, Edf1, Hapstr1, Lipe, Pdxk, Pabpc4, Mob3a, Izumo4, Eif6, Krtap3-1, Rassf6, F3,
Zfp600, Abhd14a, Ube2q1, Polr2h, Gas2, Fancf, Atl3, Snai3, Clptm1l, Rev1, Ccdc134, Slc7a2, Bahcc1, Dot1l, Rbbp6, Aacs, Zfp281, Zbtb7b, Hdgf, Or11m3, Tatdn2, Supv3l1, Opa3, Nkain1
